# TG(22:5(7Z,10Z,13Z,16Z,19Z)/18:2(9Z,12Z)/22:5(7Z,10Z,13Z,16Z,19Z))[iso3]

Organism: Homo sapiens
Source: Harmonizome dataset HMDB Metabolites of Enzymes
Set type: metabolite
Association: protein-metabolite associations by manual literature curation
Measurement: association by literature curation

Genes (26):
- DGAT2 (diacylglycerol O-acyltransferase 2)
- PNPLA4 (patatin like domain 4, phospholipase and triacylglycerol lipase)
- PNLIPRP2 (pancreatic lipase related protein 2 (gene/pseudogene))
- GPAT3 (glycerol-3-phosphate acyltransferase 3)
- LIPF (lipase F, gastric type)
- CES1 (carboxylesterase 1)
- LPL (lipoprotein lipase)
- LIPC (lipase C, hepatic type)
- MOGAT2 (monoacylglycerol O-acyltransferase 2)
- APOC2 (apolipoprotein C2)
- LIPE (lipase E, hormone sensitive type)
- PNLIPRP1 (pancreatic lipase related protein 1)
- P4HB (prolyl 4-hydroxylase subunit beta)
- PLIN4 (perilipin 4)
- PNPLA2 (patatin like domain 2, triacylglycerol lipase)
- MOGAT3 (monoacylglycerol O-acyltransferase 3)
- MOGAT1 (monoacylglycerol O-acyltransferase 1)
- LIPG (lipase G, endothelial type)
- MGLL (monoglyceride lipase)
- PNLIPRP3 (pancreatic lipase related protein 3)
- DGAT1 (diacylglycerol O-acyltransferase 1)
- PNPLA3 (patatin like domain 3, 1-acylglycerol-3-phosphate O-acyltransferase)
- CEL (carboxyl ester lipase)
- PNLIP (pancreatic lipase)
- PLB1 (phospholipase B1)
- MTTP (microsomal triglyceride transfer protein)

Link: http://www.hmdb.ca/metabolites/HMDB10546
